Organism: Mus musculus
Source: Mouse Genome Informatics, Mammalian Phenotype annotations of single-gene genotypes

Genes whose perturbation gives this phenotype (16):
- Mchr1 (melanin-concentrating hormone receptor 1): Mchr1<tm1Blak>/Mchr1<tm1Blak> PMID:15926931
- Apbb1 (amyloid beta precursor protein binding family B member 1): Apbb1<tm1Quhu>/Apbb1<tm1Quhu> PMID:14689444; Apbb1<tm1Quhu>/Apbb1<+> PMID:14689444
- Drd1 (dopamine receptor D1): Drd1<tm1Jcd>/Drd1<tm1Jcd> PMID:11172752; Drd1<tm1Jcd>/Drd1<+> PMID:11172752
- Lypd1 (Ly6/Plaur domain containing 1): Lypd1<tm1.1Tmj>/Lypd1<tm1.1Tmj> PMID:19246390
- Cd47 (CD47 antigen (Rh-related antigen, integrin-associated signal transducer)): Cd47<tm1Fpl>/Cd47<tm1Fpl> PMID:10541465
- Mapk3 (mitogen-activated protein kinase 3): Mapk3<tm1Gpg>/Mapk3<tm1Gpg> PMID:12062026
- Gnai1 (G protein subunit alpha i1): Gnai1<tm1Drs>/Gnai1<tm1Drs> PMID:14715142; Gnai1<tm1Drs>/Gnai1<+> PMID:14715142
- Il6 (interleukin 6): Il6<tm1Poli>/Il6<tm1Poli> PMID:15265638
- Arsa (arylsulfatase A): Arsa<tm1Gie>/Arsa<tm1Gie> PMID:11430883
- Man2b1 (mannosidase 2, alpha B1): Man2b1<tm1Psa>/Man2b1<tm1Psa> PMID:16014715
- St8sia2 (ST8 alpha-N-acetyl-neuraminide alpha-2,8-sialyltransferase 2): St8sia2<tm1Jxm>/St8sia2<tm1Jxm> PMID:15140899
- Epm2a (epilepsy, progressive myoclonic epilepsy, type 2 gene alpha): Epm2a<tm1Kzy>/Epm2a<tm1Kzy> PMID:12019206
- Ptma (prothymosin alpha): Ptma<tm1.1Got>/Ptma<+> PMID:28122138
- Doc2a (double C2, alpha): Doc2a<tm1Ytk>/Doc2a<tm1Ytk> PMID:10594652
- Oprl1 (opioid receptor-like 1): Oprl1<tm1Hta>/Oprl1<tm1Hta> PMID:9707118
- Hdc (histidine decarboxylase): Hdc<tm1Nagy>/Hdc<tm1Nagy> PMID:16412995

Further genes annotated to more specific terms (40):
- Fmr1 (fragile X messenger ribonucleoprotein 1)
- Disc1 (disrupted in schizophrenia 1)
- Atp6v1b2 (ATPase, H+ transporting, lysosomal V1 subunit B2)
- Vrk3 (vaccinia related kinase 3)
- Bace1 (beta-site APP cleaving enzyme 1)
- Camkmt (calmodulin-lysine N-methyltransferase)
- Ryr3 (ryanodine receptor 3)
- Adra1b (adrenergic receptor, alpha 1b)
- Arsg (arylsulfatase G)
- Htr2c (5-hydroxytryptamine (serotonin) receptor 2C)
- Thop1 (thimet oligopeptidase 1)
- Slc2a1 (solute carrier family 2 (facilitated glucose transporter), member 1)
- Tacr3 (tachykinin receptor 3)
- Bex3 (brain expressed X-linked 3)
- Phf8 (PHD finger protein 8)
- Gm2a (GM2 ganglioside activator protein)
- Septin14 (septin 14)
- Gabbr1 (gamma-aminobutyric acid type B receptor subunit 1)
- Nr4a2 (nuclear receptor subfamily 4, group A, member 2)
- Chrnb2 (cholinergic receptor nicotinic beta 2 subunit)
- Plppr5 (phospholipid phosphatase related 5)
- Fyn (Fyn proto-oncogene, Src family tyrosine kinase)
- Gabbr2 (gamma-aminobutyric acid type B receptor subunit 2)
- Rgsc1002
- Ubr1 (ubiquitin protein ligase E3 component n-recognin 1)
- Gabra1 (gamma-aminobutyric acid type A receptor subunit alpha 1)
- Esr1 (estrogen receptor 1 (alpha))
- Kalrn (kalirin, RhoGEF kinase)
- App (amyloid beta precursor protein)
- Tnc (tenascin C)
- Il33 (interleukin 33)
- Wfs1 (wolframin ER transmembrane glycoprotein)
- Nps (neuropeptide S)
- Sp4 (trans-acting transcription factor 4)
- Otc (ornithine transcarbamylase)
- Slc9a5 (solute carrier family 9 (sodium/hydrogen exchanger), member 5)
- Grin1 (glutamate receptor, ionotropic, NMDA1 (zeta 1))
- Rnf180 (ring finger protein 180)
- Atp1a3 (ATPase, Na+/K+ transporting, alpha 3 polypeptide)
- Arx (aristaless related homeobox)

Phenotype: abnormal passive avoidance behavior
anomaly in the ability of an animal to enter an hostile environment where it receives a unpleasant or punishing stimuli applied previously with prolonged latency
Identifier: MP:0002799
Synonyms: abnormal inhibitory avoidance behavior; abnormal inhibitory avoidance behaviour; abnormal passive avoidance behaviour; passive avoidance anomalies
Parent terms: is a abnormal avoidance learning behavior
Child terms with annotated genes: enhanced passive avoidance behavior (5); impaired passive avoidance behavior (35)
